Breast_Chen06_36genes
Homo sapiens, GeneSigDB

Table 2. Oncogenes and tumor suppressors inhibited by RAR ligands

Tissue: Breast
Study organism: Human
Platform: affy_U133Plus2
Source paper: PMID 16951191, Table21

Genes (36):
- AMIGO2 (adhesion molecule with Ig like domain 2)
- BARD1 (BRCA1 associated RING domain 1)
- BLM (BLM RecQ like helicase)
- BMP7 (bone morphogenetic protein 7)
- CAV1 (caveolin 1)
- CAV2 (caveolin 2)
- CCNA2 (cyclin A2)
- CCND1 (cyclin D1)
- CRABP2 (cellular retinoic acid binding protein 2)
- CXCL12 (C-X-C motif chemokine ligand 12)
- ECT2 (epithelial cell transforming 2)
- ENTPD5 (ectonucleoside triphosphate diphosphohydrolase 5)
- FGFR3 (fibroblast growth factor receptor 3)
- G6PD (glucose-6-phosphate dehydrogenase)
- GPER1 (G protein-coupled estrogen receptor 1)
- GREB1 (growth regulating estrogen receptor binding 1)
- HMMR (hyaluronan mediated motility receptor)
- IRS1 (insulin receptor substrate 1)
- LYPD3 (LY6/PLAUR domain containing 3)
- MAFB (MAF bZIP transcription factor B)
- MALAT1 (metastasis associated lung adenocarcinoma transcript 1)
- MSX2 (msh homeobox 2)
- MYB (MYB proto-oncogene, transcription factor)
- MYBL1 (MYB proto-oncogene like 1)
- NAT1 (N-acetyltransferase 1)
- PBX3 (PBX homeobox 3)
- PDLIM2 (PDZ and LIM domain 2)
- PHLDA2 (pleckstrin homology like domain family A member 2)
- PIK3R1 (phosphoinositide-3-kinase regulatory subunit 1)
- PTTG1 (PTTG1 regulator of sister chromatid separation, securin)
- RET (ret proto-oncogene)
- SFN (stratifin)
- SPDEF (SAM pointed domain containing ETS transcription factor)
- TFF3 (trefoil factor 3)
- TOB1 (transducer of ERBB2, 1)
- VAV3 (vav guanine nucleotide exchange factor 3)
